Early-onset autoimmunity-autoinflammation-immunodeficiency syndrome due to SOCS1 haploinsufficiency
Homo sapiens, Orphanet rare diseases and associated genes

A rare immunodeficiency syndrome with autoimmunity characterized by early-onset autoimmune and autoinflammatory manifestations due to SOCS1 haploinsufficiency. Patients present with variable phenotypes including hyper IgE-like syndrome with eczema and purulent infections, eosinophilic allergic alveolitis, common variable immunodeficiency-like phenotype with hypogammaglobulinemia, chronic autoimmune cytopenia, T-cell lymphopenia, granulomatous lymphocytic interstitial lung disease, systemic lupus erythematosus and malignancy.

Identifier: ORPHA:619948
Parent terms: is a Inherited cancer-predisposing lymphoproliferative syndrome; is a Immunodeficiency syndrome with autoimmunity; is a Mixed autoinflammatory and autoimmune syndrome

Associated genes (1):
- SOCS1 (suppressor of cytokine signaling 1): disease-causing germline mutation(s) (loss of function), PMID:32853638
